protein import into peroxisome matrix, docking
Drosophila melanogaster, Gene Ontology annotations

The process in which a complex formed of a peroxisome targeting sequence (PTS) receptor bound to a PTS-bearing protein docks with translocation machinery in the peroxisomal membrane.

Identifier: GO:0016560
Synonyms: peroxisome matrix protein import, docking; protein docking during peroxisome matrix protein import; protein docking during protein import into peroxisome matrix; protein docking during protein transport into peroxisome matrix; protein transport into peroxisome matrix, docking
Parent terms: is a intracellular protein localization; part of protein import into peroxisome matrix
Aspect: biological process
Evidence codes: IBA biological aspect of ancestor; IEA electronic annotation; ISS sequence or structural similarity; NAS non-traceable author statement

Genes annotated directly (3):
- Pex14 (Peroxin 14): involved in, NAS PMID:22758915; IEA; ISS; IBA
- Pex5 (Peroxin 5): involved in, IBA
- Pex13 (Peroxin 13): involved in, NAS PMID:22758915; IEA; ISS; IBA

Complexes and other annotated entities (1):
- Peroxisomal PEX13-PEX14 docking complex: involved in, NAS PMID:22758915
